GO term: positive regulation of cardiac ventricle development
Species: Rattus norvegicus
Database: Gene Ontology annotations
Description: Any process that activates or increases the frequency, rate or extent of cardiac ventricle development.
Identifier: GO:1904414
Synonyms: up regulation of cardiac ventricle development; up-regulation of cardiac ventricle development; upregulation of cardiac ventricle development
Parent terms: is a positive regulation of developmental process; is a positive regulation of multicellular organismal process; is a regulation of cardiac ventricle development
Regulates: positively regulates cardiac ventricle development
Aspect: biological process
Evidence codes: IEA electronic annotation; ISO sequence orthology

Genes annotated directly (1):
- Bmpr1a (bone morphogenetic protein receptor type 1A): involved in, IEA; ISO
